Organism: Rattus norvegicus
Source: Gene Ontology annotations
Aspect: molecular function
Evidence codes: IBA biological aspect of ancestor; IEA electronic annotation; ISO sequence orthology

Genes annotated directly (1):
- Etnppl: enables, IEA; IBA; ISO

GO term: ethanolamine-phosphate phospho-lyase activity
Catalysis of the reaction: H2O + phosphoethanolamine = acetaldehyde + NH4 + phosphate.
Identifier: GO:0050459
Parent terms: is a carbon-oxygen lyase activity, acting on phosphates
